regulation of mesoderm development
Gallus gallus, Gene Ontology annotations

Any process that modulates the frequency, rate or extent of mesoderm development.

Identifier: GO:2000380
Parent terms: is a regulation of developmental process
Regulates: regulates mesoderm development
Child terms with annotated genes: negative regulation of mesoderm development (1)
Aspect: biological process
Evidence codes: IEA electronic annotation

Genes annotated directly (1):
- PUS7 (pseudouridine synthase 7): involved in, IEA

Further genes annotated to more specific terms (1):
- CER1 (cerberus 1, DAN family BMP antagonist)
